# BL8482 (AAK1)

Organism: Homo sapiens
Source: Harmonizome dataset NURSA Protein Complexes
Set type: protein complex
Association: protein-protein complex associations by identification of protein in complex recovered using IP-MS
Measurement: protein complex by immuno-precipitation followed by mass spectrometry

Genes (113):
AAK1, ACOT7, ACTG1, ACTG2, AHSA1, AIP, AMACR, ARHGEF11, ASAP1, ATG2B, CALML3, CALML5, CARD10, CCT2, CCT8, CD93, CEP295, CHRNA4, DARS1, DCD, DDX20, DDX5, DOCK1, DSG1, DSP,
DYNC1H1, EDC4, EEF1A1, EEF1A2, EIF4A1, EIF4A2, EPRS1, FHL3, GAPDH, GCN1, GEMIN5, GMPPA, HAS1, HNRNPU, HRNR, HSP90AA1, HSP90AB1, HSPA1A, HSPA1B, HSPA1L, HSPA2, HSPA5, HSPA6, HSPA8, HSPB1,
IKBKB, IKBKG, ILKAP, IPO5, IQGAP1, IVL, JAKMIP3, JUP, KCTD1, KCTD15, KMT2C, LCORL, NDRG1, NF1, NFIA, NPM1, NSF, PCBP1, PCBP2, PCMTD1, PHC3, PIK3CA, PKP1, PMS2P1, PTPN2,
RAB33B, RARS1, RCOR1, RSPH10B2, RUVBL1, RUVBL2, S100A7A, S100A8, S100A9, SAMD1, SAR1A, SERPINB4, SFN, SLC8A1, SND1, SPTBN2, STK10, TBC1D4, TCOF1, TEAD2, TLNRD1, TMEM164, TNFRSF4, TOP1, TOP2A,
TRA2A, TRIP13, TUBA1C, TUBA3E, TUBB, TUBB2A, TUBB4B, TUBB6, TUBB7P, UBA6, UBE2N, USE1, VIM
